proteoglycan metabolic process
Danio rerio, Gene Ontology annotations

The chemical reactions and pathways involving proteoglycans, any glycoprotein in which the carbohydrate units are glycosaminoglycans.

Identifier: GO:0006029
Synonyms: proteoglycan metabolism
Parent terms: is a glycoprotein metabolic process
Child terms with annotated genes: proteoglycan biosynthetic process (40); proteoglycan catabolic process (4); heparan sulfate proteoglycan metabolic process (28); heparin proteoglycan metabolic process (4); keratan sulfate proteoglycan metabolic process (1); chondroitin sulfate proteoglycan metabolic process (18); dermatan sulfate proteoglycan metabolic process (2)
Aspect: biological process
Evidence codes: IMP mutant phenotype

Genes annotated directly (1):
- cog4 (component of oligomeric golgi complex 4): acts upstream of or within, IMP PMID:30290151

Further genes annotated to more specific terms (48):
chst12a, xylt2, chpf2, hs2st1b, hs6st3b, ndst1a, b3gat3, sulf2a, uxs1, extl3, chst13, chst12b.5, cant1b, ext2, hs6st1a, hs6st2, chst12b.3, glceb, ndst2a, chpfb, chst7, chst11, chpfa, b3gat1a, chst3a,
hs3st1, dsela, csgalnact1a, fam20b, pxylp1, sulf2b, hs6st1b, b4galt5, ext1b, gusb, hs6st3a, chst1, csgalnact2, chst10, gnsb, ext1c, hs3st1l1, sgsh, chst12b.4, ndst1b, chst14, b4galt7, ext1a
